Regulator (lncRNA or gene): MRPL39 (mitochondrial ribosomal protein L39)
Species: Homo sapiens
Database: LncTarD

Negatively regulated targets (1):
- miR-130: Gastric cancer, sponge, cell growth(+);cell proliferation(+);cell migration(+);cell invasion(+); PMID 30452299
